Embryo_Heim07_32genes
Homo sapiens, GeneSigDB

Table S7. Genes changed basally with RIP140 siRNA ranked by p-value; Genes represent the same comparison as in Table 3 but are ranked by p-value for those genes with fold-change greater than 1.40. For genes with multiple probe sets  the probe set with best p-value was chosen. 

Tissue: Embryo
Study organism: Human
Platform: affy_U133Plus2
Source paper: PMID 17880687, TableS71

Genes (27):
DDX17, SLC11A2, ZFP91, HYCC1, MALAT1, ATP5PF, FBXO41, CCND2, CLINT1, CTBP2, RRBP1, ATP6V1C1, PIP5K1A, LRRC58, ATP13A3, HIPK2, ARL5B, OGFOD1, UHMK1, ZC3H11A, G3BP1, C21orf91, SLC2A3, LINC00467, FRS2,
EIF2S3, SLC39A14
